virus
Homo sapiens, Harmonizome dataset GeneRIF Biological Term Annotations

Set type: biological term
Association: gene-biological term associations from literature-supported statements describing functions of genes
Measurement: association by literature curation

Genes (1260):
XRCC5, PTPA, PON1, MSN, DDX6, MAP2K1, GLS, RSAD2, NEDD4, CEACAM1, TNFRSF8, ITGA4, OAS1, SMOC1, RAD23B, PARP1, YAP1, CD40LG, RAD51, CD8A, PIAS1, VIPR1, TIA1, NR3C1, ATF5,
TNFSF10, KIR3DL1, TPCN1, UCK2, CXCR3, ITGB8, ZFP36, APOBEC3F, HEXIM1, HNRNPA1, SNAP23, DAPK1, SOX2, RUVBL2, FOS, MIR219A1, ATP6V0C, NUP98, HFE, CSF2, EIF4H, CTSS, MYC, MIR4276, PDGFRA,
IL12A, AKT1, ATG7, PGR, HDAC6, NPC1L1, CASP1, NEDD4L, MMP14, HSPA5, PTGER4, IDO2, PAK3, CDK1, KIF5B, EEF1A1, BSG, ERN1, SRPK2, TCF7L2, SLC2A2, SPP1, CYP2R1, SGTA, CSF1,
DUSP3, HNF4A, AP3B1, AGAP2, SYK, EGR1, NCK1, FOXP3, DDX5, SND1, MIF, TRAF3, CD163, RHOC, ILF3, UROD, UVRAG, DCAF1, LIG1, STAT3, CAMLG, ATRX, NCAM1, F2RL1, CCR4,
NRBP1, EIF3B, CAPRIN1, MSR1, HSPB1, RNASEL, KLRC2, LYN, PPARGC1A, ITGA6, CCNG1, CDH1, IL22, LMNA, SLIT2, HNRNPC, IPO5, HACD3, LY96, KDM1A, ERBB2, DDX42, PARP10, CCN1, ZC3HAV1,
AIMP2, IFNL3, TRIM22, DMBT1, IFNL2, APOA1, PTN, HNRNPA2B1, PTPRT, CTNNB1, PEPD, FGA, CD19, FCGR3A, CHMP4A, SERPINB3, NRF1, ESRRA, PPP1R15A, IFNB1, MAP1LC3A, MYLK3, CSNK2A1, FCER2, TSC1,
HSPA8, DPP4, SRSF5, HMOX1, CD86, USP18, NET1, LBH, DNAJA1, MTVR2, CASP10, IL4R, DST, SETD7, TNPO3, F10, TPCN2, NR4A1, CTSH, CLU, SRPK1, FCGR2A, DDB1, TRIP6, MIR939,
UHRF2, UNC93B1, CEBPB, FURIN, MET, CNBP, ST3GAL4, MOV10, BCL3, MCM2, CALR, CEP164, SP1, RAF1, LSM14A, ABCC1, CDKN1B, PROC, PILRA, TPP1, CLDN9, DHCR7, VEGFC, UPF1, ARFGEF1,
AQP1, ABCG2, CD28, NFKB2, CCND1, STK11, TLR10, RAB1B, IGF2R, IL7R, CREBBP, SPI1, SEMA4D, SAP30BP, EIF3C, AGO2, RIGI, DEFA5, CCL17, ITPA, EHD4, IL1R2, EIF4E, DGKA, PLAT,
SREBF1, IL10, KIF1B, DLG1, TAF1A, HAVCR2, RAB27A, IRAK1, TLR4, KPNA1, PRKRA, CCR7, APC2, SLPI, TCL1A, ATF1, MIR101-1, FGF2, CD34, CR1, DHX58, MIR122, PDIA3, POU5F1, CDK3,
E2F5, MAPK1, IL1A, ROBO4, MIR17HG, TSG101, CLDN6, MMP9, CD63, NRAS, ADARB1, C1QBP, PA2G4, TOP2B, MAP2K2, MAP2K7, GLA, RPSA, HLA-F, GP6, CRKL, BAX, NPPB, HLA-DRB1, GRB2,
GZMH, RNASE2, C3, TRIM21, KAT5, OCLN, NDUFA13, RRAS, HPRT1, CCR5, TNFRSF11B, SLC28A3, KIR2DL5A, KLRG1, IKBKG, SMARCA5, CIDEB, STAT2, TJP1, CUL4A, CD83, PSME3, SHCBP1, ITGB1, SFRP5,
TPT1, ANGPT1, GNAI1, PLA2G4A, SFTPD, PPARG, RAN, RCOR1, APOE, HAS1, CSTF2T, KDR, IGF2BP1, SELPLG, APOBEC3B, MBL2, CREB1, TOMM70, DNAJB1, PIK3R1, TNFRSF1A, IRF2, DDB2, ARID3A, TLR2,
IL2RA, EFNB3, RPL22, FCGRT, SRSF6, IRF4, SDC1, SLC22A5, NECTIN2, HLA-DQB1, CDKN2A, RAE1, IFI27, HPBP, IFIT2, CDC42, APOM, IL21, TLR7, ABCA4, LASP1, CCR2, SGPL1, RXRA, HNRNPH1,
PIN1, CRTC2, MKNK1, RCHY1, IFITM2, CCL4, AMBP, PPP6C, UBC, GTF2H2, CD69, LCK, MIRLET7C, MBTPS1, CD38, CHEK2, RAD23A, DAG1, MICB, CDK9, PLIN3, CD55, JAK3, WNT2B, SKP2,
MRC1, DGKZ, CYP1A1, CX3CL1, CSK, VPS4A, GLMN, TNFRSF10B, CLDN1, SOCS3, CISH, MRE11, GAS6, RARB, TIGIT, GKN2, UBE2I, TNFSF14, SLC5A5, BIRC5, EIF4G1, WASHC2C, NCOA2, TNF, FADD,
MICA, DFFA, IGSF8, IL25, EIF2A, CD209, PPIA, APCS, RELA, MAGI1, APP, ITGAV, CLEC5A, TRPM8, MTTP, PTPN11, ALYREF, CXCL12, IGFBP6, IL5, CEBPA, CXCR1, SH3RF1, ATM, TRIM14,
IL6, NR1H3, EP300, GPA33, MLH1, DAXX, MAF, CTSB, SP3, IFNGR2, PRDX1, TERT, HLA-DQA1, CHI3L1, IKBKB, ABCB1, SPIB, DHX9, C9, IFNL1, HSP90AA2P, CDC73, TOR1A, POLR2A, ERVW-1,
RBP4, MX1, TNFAIP3, CFTR, TCF4, FTL, MMP2, NLRX1, MIR181A1, IL12B, SAA1, PVR, DLL4, ATF6, IL7, LIN28B, CD40, PF4, IL1RAPL2, GOLGA1, FLT1, PPP2R2B, ZMYND11, USP7, TOPORS,
MIR29A, EIF2AK2, APOC1, JAG1, ACTA1, FUBP1, TNFRSF4, SIRT1, GSK3B, RAB8A, IL2, APOBEC3G, PPP1R13L, CREM, STING1, SPDEF, BCL2L11, ACSL3, IL9, MYCN, TRIM5, TOP1, P2RX7, NCBP1, YY1,
ABCE1, RPS17, COPS5, ARFGAP1, GTF2B, SMN1, PPIB, MIR27A, PTBP1, RTRAF, SFTPA1, DICER1, HAX1, TAL1, PDZD8, MOAP1, CNP, AR, ST14, EIF2S1, CCL22, CCL2, WNT9B, TACC2, CXCR4,
TMPRSS2, HDAC7, IL34, ITK, UBA2, CST3, PCBP1, EGF, SSB, CASP8, SIKE1, MIR26B, MIR1231, IL19, ETF1, KIR2DL2, PRKDC, STAMBPL1, IRS1, CTSL, S100A11, KPNA4, HPSE, CFLAR, DHRS9,
KAT2B, STAT4, NOTCH2, MAGEA3, MOG, BTRC, CD81, XIAP, LSP1, CD44, MASP2, ITGAM, APEX1, FOXO1, KLK3, PLEKHA8, BACH2, INSM1, MTOR, HLA-DPB1, KIR2DS5, IL33R, MON1B, CBL, ACBD3,
IL18R1, ADIPOQ, RIPK1, PRKAA1, IKBKE, FN1, POU2F1, E2F1, HSPD1, DDX56, TMPRSS11D, PTGES3, SCARB2, GSTM1, TNFSF9, TAF4, KARS1, ACTB, SFRP1, RAB11FIP2, ATXN10, SCGB1A1, FBL, G3BP1, MIRLET7B,
CLEC4G, IFIT1, BMI1, NOS2, SNF8, FMR1, HSF1, LDLR, F7, KIR2DS3, MYD88, APOB, NBN, MYO9A, CREBZF, CUL1, EGFR, HNRNPK, UXT, CDH5, SMYD3, HDAC4, POLH, NLRP3, HYAL2,
XPO4, IL16, EBI3, SRSF3, DNM2, CTLA4, CCND2, BRD3, FLNA, ANPEP, PITX1, PI4KB, SMAD3, VAPA, IFNA2, PAX5, IKZF1, CDC25B, CAV1, SERPINE1, MAPK3, DKK1, SNRPA, STAU1, IRF1,
HDAC1, NR2F1, ZEB1, RIMS2, LAMTOR5, IL13, IFITM1, PTK2, TMPRSS4, RFC1, SIVA1, FHL2, TNKS, B3GAT1, ANXA2, PMAIP1, TBK1, PTEN, SRC, RB1, M6PR, IL3RA, DUSP1, NFKBIA, FCGR1A,
CD14, SPHK1, LMAN1, PTGS1, FUT2, MIR221, CLOCK, IFNAR2, SAMHD1, TGOLN2, IL27, PTGIS, CASP9, SNCA, SLC38A2, SRSF1, BRD4, GPS2, ITGAX, ITGB3, DEPDC5, APOC3, IQGAP1, LTF, RAC1,
OAS3, IFNG, CENPW, NUP62, SNAI2, KLF15, ARSA, GPC3, DDX3X, G3BP2, LGALS1, HLA-DPA1, MMP1, TERF2, TNKS2, IL17RA, PIK3CA, NECTIN1, VCP, DROSHA, FCN2, PIK3CG, AICDA, NPC1, STMN1,
CCNT1, ZAP70, HLA-E, CENPA, MCM7, IRF9, CD46, PRKCH, CLTC, IFI16, SH3KBP1, TRIM11, MUC1, CXCR2, OPRM1, ASF1A, RECQL, REST, RELB, ENPP2, DEFA1, ACP3, SCRIB, ANAPC11, KLHL24,
MIR449A, UBQLN4, SCD, FASLG, XRCC1, MIR125B1, KLRB1, NUAK2, MAPKAPK3, RAB18, ESR1, DUOX2, MAVS, ARF1, HSP90B1, ISG15, CCND3, MIR758, CREB3L1, CFAP91, CD274, PKLR, HAMP, DDX17, COX6C,
DGAT1, HDAC8, IL1R1, IFIH1, HDAC9, MAP3K2, PRG2, RHOA, KIR2DL3, MAPK8, CASP3, MARCO, PRMT1, RAB1A, MIR499A, MOB1A, AKIP1, PLK1, AP2M1, SMARCB1, BCL2, RANBP9, FHIT, UGCG, IL2RG,
NFKB1, IFNA1, EIF3L, GATA3, BRD2, BAG3, ADRB2, SHH, ENTPD1, SOCS1, GPX8, MDM2, SH2D1A, ANGPT2, CHUK, NECTIN4, GBF1, IDE, CHD6, PRKCD, FLG, FGB, CD5, PIK3R2, HS3ST6,
TGFBR3, ZC3H12A, PPARA, ANXA6, MIR21, PRKCZ, HLA-A, BCL2A1, ENG, MIR196B, POU4F1, GADD45A, STAU2, YWHAB, KPNB1, HHAT, SLC10A1, PRF1, PLG, SLAMF1, KIR2DL1, PRKCA, IRS2, SLC15A1, CLC,
SIAH1, AGFG1, PLAUR, LEP, PHB1, LTA, CPSF4, SP100, RPA1, MPL, PFN1, BHLHE40, ACE2, ELAVL1, PML, HAVCR1, MAP2K4, SGK1, EDEM1, RAB5A, MIR199A2, TWIST1, CD59, PLD2, IFI6,
MMP10, PABPC1, SUMO2, KIR3DS1, TRAF2, VIM, LGALS3, RNF216, APPBP2, ITGAL, YBX1, NFAT5, RPS6KA3, BECN1, INPP5D, EIF4A1, ATR, RAP1B, TRIM15, PTPN22, MIR190A, CDKN1A, BST2, KAT2A, FEN1,
CNR1, CD74, DHCR24, RFPL3, F9, TRIM25, LGALS3BP, CHMP3, HSP90AA1, TNFRSF10D, ITGA2, EED, LAMP3, ECI1, BCL6, KIR2DS1, IL15, PAK1, H2BC21, DNMT3B, ARHGAP21, MIR199A1, CYTIP, MECP2, CD9,
PI4KA, GAD2, PTGER2, GZMB, BIRC3, SFN, IRF3, H2AX, SSH1, MYO5C, STAP2, IFI44, PDZK1, GZMA, RCC1, HIPK2, GLI1, SFTPC, DYNLT1, EPOR, STX5, RBPJ, SCNN1A, FLVCR1, TFRC,
SOD2, MIR155, PIAS2, ADORA1, SFRP2, FOXO3, TARBP2, TADA3, RAB11A, KRAS, MIR146A, NOTCH1, ACTC1, SCN1A, TRAF1, ALOX5, ATP1B1, PCLAF, PRKN, ADAR, CSNK1A1, FLT3, STEAP4, POLN, HSPA1A,
VRK1, SFPQ, HLA-DMB, FCN3, BPIFA1, TLR8, SCARB1, CAND1, IL17A, PRKG1, WT1, HNRNPD, SQSTM1, DNMT1, IFNAR1, PTX3, SEC61A1, SRSF7, MCL1, HLA-C, MIR208B, PICALM, CCNA2, NTRK2, OAS2,
ACTN4, PCNA, TNFRSF13C, ITGAE, AXL, CYP2D6, PROX1, NGF, GKN1, TP73, S100A10, IL11, CD207, NUCLEOLIN, SESN2, KLF6, XPC, VEGFA, LMNB1, PTPRC, CCL3, AFDN, KPNA2, CFL1, FASN,
AMOTL1, IDO1, HSPA4, XCR1, LTBP1, IVNS1ABP, NPM1, ATG5, NTRK1, ADAM17, LAMP1, CAPNS1, DUSP23, FBXO3, PAPPA, KLRD1, CD4, CR2, MIR581, PTHLH, MAT2A, IL1RN, ACTG1, APOBEC3C, EZR,
ALDH2, MAP3K1, PSIP1, NR5A2, EFNB2, CRK, AREG, HLA-B, MAPT, VAMP3, MIR30B, TNFRSF1B, IRF5, TRAF6, TYRO3, PIK3C3, TRIM23, RACK1, CXADR, HMGCR, SAMD9, SDC2, ETS1, CXCL1, CD80,
MIRLET7A1, ADA, TGFB1, EIF2AK3, NEDD9, JUND, MIR125A, RAD50, TNFRSF14, AIM2, RBBP8, CSNK2B, IL18, PLA1A, RPS6KB1, PIM1, GPT, CUX1, SERPINA1, EIF4B, FAM89B, PTTG1IP, UBR4, XBP1, PTGS2,
NFE2L2, HIF1A, KLRK1, TRG, RAB43, GC, PRKAB1, XRCC6, IL2RB, HCFC1, IFITM3, DDX21, ICAM1, WFDC1, PPP3CA, JUN, MIR429, HK2, NCR1, ITGB6, NXF1, FOXA2, YWHAE, NFKBIB, H4C14,
SP110, HMGB1, TLR3, CXCL8, IL4, DERL2, CAPN1, TSC22D3, IRF7, RAD18, PDCD6IP, FOLH1, IL20, EGR2, CDK2, CTCF, KRT1, ITGA5, CSTA, STAT1, LGALS9, CYP2E1, UNG, WNT5A, CTBP1,
PCBP2, TNFRSF9, AAVS1, BACH1, PDCD1, LILRB1, VDR, LOC100128356, IL32, TP53, SENP1, BAK1, NF2, FHL3, CCL5, ESR2, ITGB7, F2, POLR3H, NFATC3, ETS2, RPE65, IL10RB, TLR9, ZNF136,
PRDM1, ACTR2, KLRC1, IGF2, IFI35, ACTR3, CDK8, TNFRSF10A, VPS28, INS, GTF2H1, OPRD1, NFAM1, TBX21, FOSL1, EIF4EBP1, CXCL10, TOP2A, GRN, TRIM56, ECHS1, HNF1A, LIN28A, DDX39B, FAS,
PPP1R12C, JAK1, DNMT3A, IFNL4, AGER, LGALS8, PSMB8, EGR3, MAGEA4, IL1B, CCNE1, POU2F2, CYBB, TAP1, ZEB2, BANF1, DLL1, PNPLA3, EXOC1, DYNLT3, EPS15, PLAU, PRKD1, TBP, HLA-G,
XPO1, AP1G1, SNX17, GNB2, HDAC5, MAPK14, NFIX, MTA1, UBXN1, EIF3A, TRD, CIITA, SLC2A1, DNAJC14, MIR141, ISG20, SUMO1, OSBP, GUSB, SERPINB4, HRAS, PLD1, MIR203A, TAP2, ABCB11,
SFTPA2, SOCS7, DNM1, CLEC4M, TICAM1, MS4A1, NGFR, RANBP3, VPS4B, MAP3K5
